# GOBP_REGULATION_OF_MYELOID_LEUKOCYTE_DIFFERENTIATION

Organism: Homo sapiens
Source: MSigDB 2026.2.Hs, GO biological process

regulation of myeloid leukocyte differentiation

Members (109):
- ACIN1 (apoptotic chromatin condensation inducer 1)
- ADIPOQ (adiponectin, C1Q and collagen domain containing)
- APCS (amyloid P component, serum)
- BGLAP (bone gamma-carboxyglutamate protein)
- C1QC (complement C1q C chain)
- CALCA (calcitonin related polypeptide alpha)
- CAMK4 (calcium/calmodulin dependent protein kinase IV)
- CARTPT (CART prepropeptide)
- CASP8 (caspase 8)
- CCL3 (C-C motif chemokine ligand 3)
- CCR1 (C-C motif chemokine receptor 1)
- CD4 (CD4 molecule)
- CD74 (CD74 molecule)
- CDK6 (cyclin dependent kinase 6)
- CEACAM1 (CEA cell adhesion molecule 1)
- CEBPB (CCAAT enhancer binding protein beta)
- CORO1C (coronin 1C)
- CSF1 (colony stimulating factor 1)
- CTNNBIP1 (catenin beta interacting protein 1)
- DCSTAMP (dendrocyte expressed seven transmembrane protein)
- DLK1 (delta like non-canonical Notch ligand 1)
- DUSP18 (dual specificity phosphatase 18)
- EEIG1 (estrogen-induced osteoclastogenesis regulator 1)
- ERFE (erythroferrone)
- EVI2B (ecotropic viral integration site 2B)
- FADD (Fas associated via death domain)
- FBN1 (fibrillin 1)
- FBXW7 (F-box and WD repeat domain containing 7)
- FES (FES proto-oncogene, tyrosine kinase)
- FOXP1 (forkhead box P1)
- FSTL3 (follistatin like 3)
- GPR137 (G protein-coupled receptor 137)
- GPR137B (G protein-coupled receptor 137B)
- GPR55 (G protein-coupled receptor 55)
- HAX1 (HCLS1 associated protein X-1)
- HCLS1 (hematopoietic cell-specific Lyn substrate 1)
- HLA-DRB1 (major histocompatibility complex, class II, DR beta 1)
- HOXA7 (homeobox A7)
- HSF1 (heat shock transcription factor 1)
- ID2 (inhibitor of DNA binding 2)
- IFNG (interferon gamma)
- IL12B (interleukin 12B)
- IL17A (interleukin 17A)
- IL23A (interleukin 23 subunit alpha)
- IL23R (interleukin 23 receptor)
- IL34 (interleukin 34)
- IL4 (interleukin 4)
- IL5 (interleukin 5)
- INHA (inhibin subunit alpha)
- INHBA (inhibin subunit beta A)
- INPP5D (inositol polyphosphate-5-phosphatase D)
- IRF7 (interferon regulatory factor 7)
- KISS1 (KiSS-1 metastasis suppressor)
- KISS1R (KISS1 receptor)
- LEF1 (lymphoid enhancer binding factor 1)
- LIF (LIF interleukin 6 family cytokine)
- LILRB1 (leukocyte immunoglobulin like receptor B1)
- LILRB3 (leukocyte immunoglobulin like receptor B3)
- LILRB4 (leukocyte immunoglobulin like receptor B4)
- LRRC17 (leucine rich repeat containing 17)
- LTF (lactotransferrin)
- MAFB (MAF bZIP transcription factor B)
- MIR125B1 (microRNA 125b-1)
- MIR145 (microRNA 145)
- MIR223 (microRNA 223)
- MIR486-1 (microRNA 486-1)
- MTOR (mechanistic target of rapamycin kinase)
- MYC (MYC proto-oncogene, bHLH transcription factor)
- NEDD9 (neural precursor cell expressed, developmentally down-regulated 9)
- NOTCH2 (notch receptor 2)
- OCSTAMP (osteoclast stimulatory transmembrane protein)
- PF4 (platelet factor 4)
- PLA2G3 (phospholipase A2 group III)
- POU4F1 (POU class 4 homeobox 1)
- POU4F2 (POU class 4 homeobox 2)
- PPARGC1B (PPARG coactivator 1 beta)
- PPP3CA (protein phosphatase 3 catalytic subunit alpha)
- PRDM16 (PR/SET domain 16)
- PRKCA (protein kinase C alpha)
- PRXL2A (peroxiredoxin like 2A)
- PTPN2 (protein tyrosine phosphatase non-receptor type 2)
- QKI (QKI, KH domain containing RNA binding)
- RARA (retinoic acid receptor alpha)
- RIPK1 (receptor interacting serine/threonine kinase 1)
- RPTOR (regulatory associated protein of MTOR complex 1)
- RUNX1 (RUNX family transcription factor 1)
- STAC2 (SH3 and cysteine rich domain 2)
- TAOK3 (TAO kinase 3)
- TCTA (T cell leukemia translocation altered)
- TESC (tescalcin)
- TFE3 (transcription factor binding to IGHM enhancer 3)
- TGFB1 (transforming growth factor beta 1)
- TLR3 (toll like receptor 3)
- TLR4 (toll like receptor 4)
- TM4SF19 (transmembrane 4 L six family member 19)
- TMEM178A (transmembrane protein 178A)
- TMEM64 (transmembrane protein 64)
- TNF (tumor necrosis factor)
- TNFAIP6 (TNF alpha induced protein 6)
- TNFRSF11A (TNF receptor superfamily member 11a)
- TNFSF11 (TNF superfamily member 11)
- TRAF6 (TNF receptor associated factor 6)
- TREM2 (triggering receptor expressed on myeloid cells 2)
- TRIB1 (tribbles pseudokinase 1)
- TYROBP (transmembrane immune signaling adaptor TYROBP)
- UBASH3B (ubiquitin associated and SH3 domain containing B)
- ZFP36L1 (ZFP36 like 1 zinc finger CCCH-type)
- ZFPM1 (zinc finger protein, FOG family member 1)
- ZNF675 (zinc finger protein 675)

Exact source: GO:0002761
